Organism: Homo sapiens
Source: TISSUES (Jensen lab), knowledge channel; confidence from 1 to 5
Aspect: BrendaTissueOBO

Genes annotated directly: confidence 4, UniProtKB-RC (855):
AAK1, ABHD12, ABHD17A, ABHD6, ABI1, ABL1, ABR, ACADVL, ACES_HUMAN, ACOT4, ACOT7, ADAM11, ADAM22, ADAMTS18, ADCYAP1R1, ADGRB3, ADGRF3, ADRA1A, AFAP1L2, AFF2, AK9, AKAP8, ALDOC, ALPL, AMER2,
AMER3, AMPH, AMT, ANKH, ANKRD28, ANKRD34A, ANKS6, AP3B2, APBB1, APOD, APOE, APP, ARF1, ARF3, ARF4, ARHGAP22, ARK2C, ARL5A, ARSB, ASAH1, ASB16, ASIC4, ASPHD2, ATAD1, ATAD2,
ATF3, ATL2, ATP1A1, ATP1B3, ATP2A2, ATP5F1E, ATP5MG, ATP6V0E2, ATP6V1A, ATP6V1D, ATP6V1E1, ATP8B2, ATXN1, AUP1, AVPI1, B4DF76_HUMAN, B4GALNT4, B4GALT5, BABAM1, BARHL1, BBOF1, BBOX1, BCL2L2, BCL2L2-PABPN1, BEND6,
BEX3, BICD1, BLVRB, BMP10, BROX, BRPF1, BTN2A2, C14orf132, C15orf61, C1orf174, C1QC, C1QTNF3, C2CD4D, C2CD5, C9orf72, CA10, CA8, CABP1, CACNA1A, CACNA2D1, CACNG2, CACNG3, CACNG8, CALB1, CALB2,
CALCRL, CAMK4, CANX, CAP1, CAPRIN2, CARNS1, CATSPER3, CBLN1, CCAR1, CCDC120, CCDC136, CCDC62, CCDC92, CCNG2, CCNY, CCSER2, CCT3, CCT7, CCT8, CDH17, CDH18, CDKL1, CDR2, CEBPD, CEP295,
CFAP20, CFAP221, CFAP47, CFLAR, CGA, CHCHD10, CHCHD2, CHD1, CHGA, CHGB, CHMP2B, CHN2, CHRNB3, CKB, CKMT1A, CKMT1B, CLCA4, CLCN4, CLDN9, CLEC16A, CLEC18B, CLIP3, CLN3, CLP1, CMPK1,
CNBP, CNIH4, CNNM4, CNTN1, CNTN5, CNTN6, COA4, COPG1, COPS2, COPS4, COQ5, CORO7, CORO7-PAM16, COX17, COX18, COX6B1, CPLANE1, CPLX1, CPLX2, CPLX4, CRB1, CRB2, CRHR1, CRYL1, CSDE1,
CSE1L, CTNNA1, CTSC, CYB5D1, CYBC1, CYCS, CYP26B1, CYTH1, DAD1, DAO, DAPK1, DBNL, DDIT4L, DDX10, DDX25, DEPDC5, DGKZ, DIPK2A, DIS3L2, DKK1, DLG2, DLG4, DMTF1, DNAJC5, DOC2A,
DOLPP1, DPF1, DPH5, DPM1, DPY19L3, DRC11, DROSHA, DTX3, DUSP11, DYNC1LI1, DYNLL1, E9PME4_HUMAN, E9PPC7_HUMAN, EDNRA, EEF1D, EFCAB3, EIF1AX, EIF1B, EIF2A, EIF3K, EIF4E3, EPM2A, ERBIN, ERCC1, ERO1B,
ESYT3, ETFB, EVPL, EXD3, EXOSC3, FADS1, FADS6, FAIM2, FAM171B, FAM174A, FBXO15, FBXO2, FDFT1, FGA, FGF1, FGF5, FGFR2, FGFR4, FGGY, FIBP, FKBP7, FLRT2, FLVCR2, FN1, FNBP1L,
FOLR2, FRMD3, FTH1, FYB1, G6PC2, GABARAPL2, GABBR2, GABRA1, GABRA2, GABRA6, GADL1, GAL, GALNT13, GAMT, GARNL3, GAS7, GATC, GCAT, GCNT2, GDF6, GEMIN5, GET3, GGPS1, GH1, GHRHR,
GHSR, GIPC1, GJA1, GJB3, GLI3, GLRA2, GNB5, GNG13, GNG3, GNG5, GNRHR, GPATCH11, GPR179, GPR37L1, GPR50, GPR83, GRB10, GRIA1, GRID2, GRID2IP, GRIN1, GRIN2A, GRIN2B, GRM4, GRPEL2,
GSTA4, GSTK1, GTF3C6, GZF1, H0YGG7_HUMAN, H1-3, H2AZ1, H4C1, H4C11, H4C12, H4C13, H4C14, H4C15, H4C16, H4C2, H4C3, H4C4, H4C5, H4C6, H4C8, H4C9, HAGHL, HAPLN2, HAUS3, HDGF,
HIF3A, HILPDA, HLA-DRB1, HMG20B, HMGB1, HMGCLL1, HNMT, HNRNPA1L2, HNRNPC, HNRNPH1, HPCAL4, HS6ST1, HSP90AA1, HVCN1, HYAL4, HYOU1, IFI6, IFITM10, IFNA1, IFNA13, IFT122, IFT46, IGF2, IGSF1, IL15,
IL16, ILK, IMMP1L, ING4, INPP5J, INSIG2, IRAK1BP1, ITGB4, ITM2B, ITM2C, JAML, KAT7, KCND1, KCNJ10, KCNJ3, KCNJ5, KCNJ6, KCNK10, KCNK9, KCNMA1, KCTD14, KHDC1, KIF15, KLHL2, KLHL8,
KNDC1, KRT222, KRT72, KRT83, KRTAP22-1, KRTAP5-2, KTN1, KY, LACTB, LAMC2, LCMT1, LCN1, LDAF1, LDLRAD3, LETM1, LHB, LHX1, LMBR1L, LMTK1, LPIN1, LPL, LRIT3, LRP6, MAD2L2, MALSU1,
MAN2C1, MAOA, MAP2K5, MAP3K4, MAP4, MAPK13, MAPK15, MCEMP1, MCF2L2, MDGA1, MDH1, MEAF6, MED13L, MED22, MET, METTL6, MGAT3, MGST3, MMAA, MOAP1, MORC2, MOV10L1, MPP1, MRO, MRPL13,
MRPL33, MRPS21, MRTFB, MSH6, MSRA, MSTO1, MTCL1, MTCL2, MTOR, MTUS2, MUS81, MYH2, MYO15A, MYRFL, NACA, NACA2, NAF1, NAGK, NAP1L1, NAP1L5, NAPG, NAT10, NCOA3, NCOA6, NCOR2,
NCR3LG1, NDRG2, NDRG4, NDUFA13, NDUFB1, NDUFB8, NDUFB9, NDUFS3, NDUFV1, NDUFV3, NEURL2, NEUROD1, NFKBIA, NFKBIZ, NFU1, NGFR, NINL, NIPBL, NMU, NOS1, NOVA1, NPC1, NPM2, NQO2, NRBF2,
NRBP2, NREP, NRG1, NSF, NSMAF, NSUN7, NTAQ1, NTF3, NTNG1, NUDC, NUDT18, NUDT4, NUP54, NUPR1, NUTF2, ODAD2, ODF2L, OGN, OR10J1, OR12D2, OSBPL7, OTOR, OTUD6B, OTX2, OXCT1,
P2RX2, PAPLN, PAX5, PAX6, PCBP3, PCDHA12, PCDHAC2, PCSK6, PCSK9, PDCD5, PDCD6, PDCL, PDZD11, PEBP1, PENK, PEX14, PGK1, PGRMC1, PHACTR1, PHC2, PHF3, PHKG2, PHLDA3, PHOSPHO1, PHYHIPL,
PI16, PIGK, PIGP, PITHD1, PIWIL4, PLAGL1, PLEKHB2, PLEKHG4, PLK5, PLXDC1, PMF1, PNMA1, PNMA2, PNPLA6, POLD2, POLG2, POLR1D, POLR2G, POLR2L, POLR3H, POMC, POMT2, POPDC3, POU1F1, PPFIA4,
PPM1K, PPP1CB, PPP1R17, PPP1R7, PPP2R3C, PPP4R1, PPP6C, PPT1, PRB4, PRDX2, PRDX5, PRKAR2A, PRKCQ, PRODH, PSMA6, PSMC1, PSMC5, PSMD4, PSRC1, PTCHD1, PTDSS1, PTGES3, PTH1R, PTN, PTPN12,
PTPN23, PVALB, PYDC1, QDPR, QPCT, QPCTL, R3HCC1L, RAB10, RAB11B, RAB11FIP3, RAB27A, RAB3A, RAB8A, RAB8B, RAB9B, RACK1, RAD21, RALY, RAN, RAP1GAP2, RASD1, RASSF2, RBFOX3, RBM25, RBM48,
RCN1, RDH12, RFLNA, RFX3, RGN, RGS9BP, RHBDL3, RHBG, RHOC, RIPOR1, RLF, RMP64, RNF113A, RNF168, RNF180, RNF25, RNPC3, RPL10A, RPL19, RPL23, RPL24, RPL26L1, RPL27, RPL28, RPL29,
RPL30, RPL31, RPL32, RPL36A, RPL37, RPL37A, RPL39, RPL7A, RPLP1, RPLP2, RPS15A, RPS20, RPS23, RPS24, RPS26, RPS29, RPS3, RPS3A, RPS6, RPS6KA6, RPS6KL1, RPS7, RSBN1L, RTN4, RTRAF,
RUNDC3A, RUVBL1, RYR2, S100PBP, SAMD9, SAMM50, SARAF, SCARB2, SCD, SCFD1, SCG2, SCG3, SCG5, SCGN, SCRN1, SEC11C, SETD2, SEZ6, SEZ6L2, SF1, SFI1, SGMS1, SH3BP2, SIRPD, SIRT7,
SLC12A4, SLC16A3, SLC18B1, SLC1A3, SLC25A21, SLC25A23, SLC25A28, SLC25A43, SLC26A10P, SLC35B1, SLC35E2A, SLC35E2B, SLC35F1, SLC35G2, SLC38A11, SLC46A3, SLC47A1, SLC4A1, SLC4A10, SLC50A1, SLC6A12, SLC6A15, SMDT1, SMPX, SMYD4,
SNAP91, SNCAIP, SNRNP200, SNRPB2, SNRPD1, SNRPE, SNRPN, SNUPN, SNX18, SNX2, SNX3, SON, SPEG, SPEN, SPIN1, SPOCK1, SPP1, SPRY3, SPTBN5, SSBP2, SSBP3, SSH3, SSR3, SSX2IP, ST8SIA3,
ST8SIA5, STK35, STRAP, STXBP5, SUMO2, SUN1, SURF4, SYNE1, SYNGR1, SYNJ1, SYPL2, SYT14, SYT15, SYT2, SYT4, TALDO1, TARS1, TARS3, TASOR, TCEAL2, TCEAL4, TCEAL7, TEF, TENT4A, TEP1,
THRB, TIMP4, TLE5, TLR4, TMCC2, TMEM120B, TMEM132B, TMEM14A, TMEM179, TMEM182, TMEM222, TMEM229B, TMEM44, TMEM9, TMOD2, TMSB4X, TOE1, TOM1, TP53BP1, TPI1, TPPP3, TRADD, TRAF2, TRAK2, TRAPPC2L,
TRAPPC9, TRHR, TRIM52, TRIM67, TSEN54, TSPAN13, TTBK2, TTC8, TTC9B, TTLL7, TTYH3, TUBA1A, TUBA4A, TVP23B, TXN, TXNDC9, TXNL4A, UBE2Q1, UBE4B, ULBP1, UNC13C, UQCC1, UQCC2, UQCRQ, UROS,
USP31, UST, UTS2B, VAMP2, VARS2, VBP1, VCP, VDAC1, VIPR1, VMA22, VN1R1, VPS25, VTN, WFDC9, WIPF2, WSB1, WSCD2, YPEL4, YWHAH-AS1, ZBTB33, ZBTB39, ZC4H2, ZCCHC12, ZFP2, ZFR,
ZFYVE21, ZFYVE28, ZIC1, ZIC4, ZNF12, ZNF195, ZNF273, ZNF28, ZNF354B, ZNF365, ZNF417, ZNF454, ZNF471, ZNF497, ZNF512, ZNF521, ZNF565, ZNF567, ZNF574, ZNF577, ZNF593, ZNF638, ZNF684, ZNF688, ZNF708,
ZNF765, ZNF846, ZNF860, ZP2, ZSCAN4

Term: hindbrain
The posterior of the three primary divisions of the developing vertebrate brain or the corresponding part of the adult brain that includes the cerebellum, the medulla oblongata, and in mammals the pons and that controls autonomic functions and equilibrium.
Identifier: BTO:0000672
Parent terms: part of brain stem
Child terms with annotated genes: metencephalon (847); myelencephalon (7)
